# round orbits

Organism: Mus musculus
Source: Mouse Genome Informatics, Mammalian Phenotype annotations of single-gene genotypes

orbits present a more circular rather than the ususal oval appearance

Genes whose perturbation gives this phenotype (2):
- Ednra (endothelin receptor type A): Ednra<m1Mhda>/Ednra<m1Mhda> PMID:27671791
- Ltbp3 (latent transforming growth factor beta binding protein 3): Ltbp3<blfc>/Ltbp3<blfc>

Identifier: MP:0030104
Synonyms: circular eye sockets; circular orbits; round eye sockets; rounded eye sockets; rounded orbits
Parent terms: is a abnormal orbit shape
